Organism: Homo sapiens
Source: Harmonizome dataset Phosphosite Textmining Biological Term Annotations
Set type: biological term
Association: protein-biological term associations by occurrence of biological term in abstracts of publications describing phosphosite on protein
Measurement: association by text-mining

Genes (216):
PIK3R3, MAPK14, UBTF, GCK, PEA15, RAG1, GSK3A, MAPT, CLK2, NR1H3, VASP, IRS2, H2AX, PPARG, KCNJ11, TBC1D4, ARHGDIA, DAXX, SNAPIN, STAT5B, GFPT1, HSF1, MAFA, NOS1, PLD1,
MAP4K3, TCF3, SHC1, CTNNB1, TBC1D1, RPTOR, FLT3, CBL, CAMK2G, ACE, PRKCA, ATM, RUNX2, DEPTOR, MYO5A, PPARA, XBP1, EEF2, AGER, PTK2B, ERN1, PGRMC1, GATA4, PGAM1, NOS3,
MAP2K4, SLC2A1, CANX, PPP1R12A, STK11, SLC2A2, EP300, USF1, WNK1, C5AR2, TSC1, GOLGA3, GYS2, PRKCZ, SRC, CTBP1, FOXO1, CSNK1E, NFE2L2, ATP5F1B, SP1, PFKFB2, ACACA, AQP2, SIK2,
ESYT1, POLR2A, CAMK1, PMAIP1, KAT5, STAT3, CCND1, MUC1, ELAVL1, HK2, RAF1, NPHS1, MAP3K5, SIRPA, MAP2K1, CDKN1B, EIF2S1, LEPR, PTPN1, AKT1, EIF4G1, DUSP6, PRKCB, CAMK2A, PDX1,
AKT2, MYC, NDRG1, CEBPA, ATF2, PGM1, PTK2, MAPK1, PHGDH, PDHA1, IPMK, CBLB, DLG4, INSR, PAK1, G6PC1, TSC2, MAPKAP1, CREBBP, ULK1, KLC1, GPI, CRY1, MAPK8, CREB1,
SNAP25, PKM, CACNA1C, PPP1R3F, KCNA4, PRKAA2, ELK1, DDI2, MLXIPL, C2CD5, PFKFB1, PLD2, CRTC1, ESR1, RPS6KA1, RRN3, ACLY, IKBKB, PYGB, STXBP3, MAPK7, EIF2AK3, ASIC1, PPP1R3A, CLASP2,
SREBF1, RELA, CDK16, IRS1, RPS6KB1, NEUROD1, G6PD, EIF4EBP1, KAT2A, CDK5, IGFBP3, PPARGC1A, CRTC2, TP53, PRKCD, JUN, FOXO3, RYR2, CYTH3, ITPR1, BRSK2, PXN, EZR, GSK3B, NEU3,
MAP3K11, CEACAM1, FLNC, FOXA2, MOK, EXOC4, KRT8, HSPB6, ACACB, STXBP4, PDPK1, MTOR, STAT5A, PYGL, PRKCE, PSMC5, MAPK3, RPS6, SGK1, NR5A2, GBF1, MAPK9, PRKAA1, PIKFYVE, SH2B2,
SLC2A4, MAPK8IP1, BRAF, BLVRA, RPH3A, GYS1, CAMK2B, MAPK10, LIPE, BAD, PLCB3, LNPEP, AKT3, CAMK2D, PRKD1, PDHA2

Gene set: glucose
An aldohexose used as a source of energy and metabolic intermediate. (Chemical Entities of Biological Interest Ontology, CHEBI_17234)
